LIN7A
Homo sapiens, miEAA, miRTarBase mature

microRNAs (3):
hsa-miR-124-3p, hsa-miR-199a-5p, hsa-miR-335-5p
